Organism: Homo sapiens
Source: Enrichr library Rare Diseases GeneRIF ARCHS4 Predictions
Set type: genes associated with a disease
Resource: https://www.ncbi.nlm.nih.gov/gene/about-generif

Genes (200):
SURF4, FUT3, MOGS, IL13RA1, KHNYN, TM9SF4, SP1, ZDHHC5, LAD1, TMBIM1, STK24, ADAM9, DLST, MGAT4B, MUC13, BAIAP2L1, KDM5C, PTPRK, PRR15L, CGN, B3GNT3, CTNNA1, SDC1, ITPR3, CDH1,
SDCBP2, LGALS3BP, ST14, TM9SF3, CEP170B, MYO1C, ISY1-RAB43, ITGA2, NOMO1, P4HB, HSD11B2, CEMIP2, NHSL3, NDST1, JUP, ANO6, LGALS4, IRF6, MYO1B, MYH14, FLNB, PLXNB2, MYOF, FLII, LAMB1,
ESYT2, DNM2, TINAGL1, LAMP1, BLTP2, PDIA3, TRIM25, PKP3, TJP3, TGOLN2, GMDS, UPF1, SELENOP, LMNA, FXYD3, CPD, GPR107, ARHGEF11, MYH9, EPCAM, SEC16A, NUCB1, MLEC, LRRC59, MYO5B,
SLC39A7, TMEM63B, BCL9L, SERINC2, SDC4, TMEM127, EIF4G1, INF2, GANAB, EHD4, TJP2, CANT1, RAD23B, SDF4, ELMO3, SH3D19, TRIP12, PDCD6IP, APH1A, TGFBR2, LIMA1, SNX33, FABP1, MST1R, LASP1,
MALL, SUPT6H, MINK1, PERP, TMEM54, ERGIC1, GALNT3, RHOC, CDC42BPB, FAM3D, CCDC68, KLF5, DSG2, EPS8L2, ANXA11, TSPAN8, CD2AP, CAST, TPM4, LSR, GAK, CDX1, SBNO2, SPSB1, MYO1E,
ARFGEF2, SHC1, ATP8B1, FAM120A, ARHGEF16, CAPNS1, ELF3, CLDN4, APLP2, TAOK2, PXN, SMURF1, NECTIN2, AKT1, CLDN23, ESRRA, CNOT12, PACSIN2, EPS8L3, MVP, GIPC1, CBLC, LRP10, CTNND1, CHMP4B,
CDKN2B, SLC9A1, LRP5, PLCB3, CDC42BPG, FERMT1, ACTN4, CAPN2, UBE2Z, ACSL5, PARP4, RRBP1, POF1B, MAPKAPK2, NBL1, SEPTIN9, ATP1A1, PRSS8, NOP9, F11R, ADIPOR2, FOSL2, ALS2CL, CAPN1, KRT20,
CERS2, EPAS1, ARHGEF5, NFE2L1, CDH17, PLS1, NIBAN2, GNA11, MYO1D, GNG12, SPINT1, OSMR, TRAM1, SGMS2, ITPKC, CLDN7, SEC61A1, WDR1, TRIP10, MISP, HDLBP, ADAM15, GPA33, SACK1H, DSP

Gene list: Signet ring cell carcinoma
